# Mouse Motor Cortex-cluster-Vip+ Chat+ GABAergic Neuron 1

Organism: Mus musculus
Source: Enrichr library Azimuth 2023
Set type: marker genes of a cell type
Resource: https://azimuth.hubmapconsortium.org/

Genes (9):
Vip, Gpc6, Synpr, Adarb2, Chat, Cacna1a, Vwc2, Galnt17, Limch1
